Cell type: hepatic progenitor cell, liver
Species: Homo sapiens
Database: Human Reference Atlas ASCT+B tables
Located in: Canals of Hering
Organ: liver
References: https://doi.org/10.1038/nature11826; https://doi.org/10.1634/stemcells.2007-0176; https://doi.org/10.1038/ng.722; https://doi.org/10.1053/j.gastro.2012.08.024

Gene markers (4):
- LGR5 (leucine rich repeat containing G protein-coupled receptor 5)
- PROM1 (prominin 1)
- OPHN1 (oligophrenin 1)
- SOX9 (SRY-box transcription factor 9)

Protein markers (1):
EPCAM
